Organism: Mus musculus
Source: Rat Genome Database disease ontology annotations
Evidence codes: IAGP association of genotype and phenotype; IGI genetic interaction; IMP mutant phenotype; ISO sequence orthology

Genes annotated directly (2):
- Acadvl (acyl-Coenzyme A dehydrogenase, very long chain): IGI PMID:15840571
- Gcdh (glutaryl-Coenzyme A dehydrogenase): IAGP from MouseDO; IMP PMID:28545977; ISO from OMIM; 2 more

Disease: glutaric acidemia I
An organic acidemia characterized by impaired lysine, hydroxylysine, and tryptophan metabolism, increased urinary excretion of glutaric acid, and accumulation of 3-hydroxyglutaric and glutaric acid, resulting in striatal injury and a severe dystonic dyskinetic movement disorder that has material basis in homozygous or compound heterozygous mutation in the GCDH gene on chromosome 19p13.
Identifier: DOID:0111254
Synonyms: GA1; GA I; glutaric academia type 1; glutaric acidemia 1; glutaric acidemia type 1; Glutaric Acidemia Type I
Parent terms: is a autosomal recessive disease; is a organic acidemia; is a Metabolic Brain Diseases; is a Glutaric Aciduria
